# plaque

Organism: Homo sapiens
Source: Harmonizome dataset GeneRIF Biological Term Annotations
Set type: biological term
Association: gene-biological term associations from literature-supported statements describing functions of genes
Measurement: association by literature curation

Genes (271):
SELPLG IGES CX3CL1 TP53 UBB IL36G NGFR CD163 APOE AGTR2 IL1B TRIB3 IL36RN MIF UTS2 PTGIR CX3CR1 TGFB1 PSMB8 TLR4 PKP4 SERPINB5 CHI3L1 IL15 MMP12
F2 LDLR IGF1 IFNL3 STC1 HPSE EGR1 SEMA4D FABP4 PKP3 ITGB1 TIMP2 TNF PTGER2 MMP10 CKM SLC9A1 CCN2 CXCR6 CDH2 IL10 CCL5 PDPK1 RBP4 LRP1
CFL1 PTGER3 PTGES THBS2 ADRA2A PROCR HSPB1 CST3 UBN1 ST8SIA1 LTA4H PTGS2 LCE3B BCHE HP PCSK5 ANGPT2 PLIN2 CAT THBD NRG1 TLR2 AXL OLR1 CCL27
ENPP1 FOXO1 SCN2A SRA1 PLA2G7 OSM VCAM1 PGF CD40LG AIMP1 AGER C3 MTHFR CTSL NFKB1 SELE TJP1 ITGA5 TARDBP FN1 MMP13 PON1 MMP14 LEP PAPPA
ITLN1 PCSK6 LPL CCL2 OSBPL9 CXCL16 HSPA1B NEWENTRY BRAP MMP3 SMAD4 CETP CEACAM5 CCL18 APOL6 CXCR5 GRN GJA1 ABCA1 ITGB3 F2R FOXP1 PLA2G2A CRP HBEGF
TXNRD1 ICAM1 MMP7 LGALS3 TERT SELP VEGFA CAV1 MCAM DPP4 BACE1 PRNP ESR2 TNFSF12 BSG LCE3C MUC5B MMP9 IL18 GAS6 SLC25A14 UTS2R IL17A CTSS INS
ACAN DPP9 S100A8 IL1A ADIPOQ F11R MPO MIR21 TIMP1 ADRA2B APP IL6 BAK1 MME APOA1 MMP2 IL36A CD14 GFAP UCP2 PPIA SLC30A1 RAC1 SERPINF1 PAK1
BCL2 PRG2 FAS ESR1 TGFB2 CXCL1 HIF1A TNFSF10 SPHK1 SIRT6 CXCL13 COL25A1 TIMP4 TSC2 MAPT CDKN2A DPP8 PRLR FURIN P2RY12 SERPINE1 THBS1 CD36 ICOS PTEN
SFN SERPINE2 SPP1 SDC1 TNNI3 IGFBP1 F3 NPPB BDNF CXCL8 IL2 CYP7A1 TNFRSF11B CYBA SMAD2 SORL1 SFTPB PTH PLAUR NPY2R CD81 VWF SOST SMAD3 CDKN1A
IBSP MMP1 ALOX15 HMGB1 TNC SERPINA12 NOS3 IFNA2 JUN S100A12 SDC2 RANBP9 ALB PPBP PSEN1 SPRR3 PTX3 SLC40A1 FASLG FOXP3 IGHA1 TNFRSF10A PDGFRB MMP8 CD68
GSK3B HMOX1 CYP11B2 PICALM HBA1 TNFRSF12A F10 RTN4R LPA EFNA2 FGF21 RXRA IL22 APOB TNFRSF10B P2RY2 S100A9 GP6 PTGER4 ALOX5 TYRO3
